Organism: Homo sapiens
Source: Gene Ontology annotations (part 1 of 2)
Aspect: biological process
Further genes annotated only to more specific terms: 865
Evidence codes: IBA biological aspect of ancestor; IC inferred by curator; IDA direct assay; IEA electronic annotation; IGI genetic interaction; IMP mutant phenotype; ISS sequence or structural similarity; NAS non-traceable author statement; TAS traceable author statement

Genes annotated directly (482):
- TP53INP1: involved in, IDA PMID:22470510; IBA
- BMAL2: involved in, IDA PMID:10864977; IDA PMID:12738229; IEA
- EP400 (E1A binding protein p400): involved in, NAS PMID:27153538
- TCF4: involved in, IDA PMID:12651860; IDA PMID:2105528; IEA
- SMAD4: involved in, IDA PMID:8774881; IDA PMID:9311995; IDA PMID:9389648; IDA PMID:9707553; 1 more
- EBF3: involved in, IMP PMID:28017370; IMP PMID:28017372; IMP PMID:28017373
- DNM2: involved in, NAS PMID:10893263
- SUPT7L: involved in, NAS PMID:18206972
- MTA1 (metastasis associated 1): involved in, NAS PMID:19927129
- RXRB (retinoid X receptor beta): involved in, IDA PMID:1662118
- TAF9 (TATA-box binding protein associated factor 9): involved in, NAS PMID:18206972
- CREB3L2: involved in, IDA PMID:17178827; IEA
- TNF: acts upstream of or within, IDA PMID:15790681 | involved in, IDA PMID:10748004; IDA PMID:14512626; IDA PMID:17350185
- ESR2: involved in, IDA PMID:20074560
- EP300: involved in, IDA PMID:15261140; TAS (positively regulates central nervous system neuron development) PMID:27256286
- NR0B2: acts upstream of or within, IDA PMID:27471003
- ACTB: involved in, NAS PMID:27153538
- INHBA: involved in, IDA PMID:21281489; IEA
- NAA15: involved in, IDA PMID:12145306
- ZKSCAN3: involved in, IDA PMID:18940803
- JMJD6: involved in, IMP (has input PIM2; has input CCND1; has input DCPS) PMID:21555454
- PPARG: involved in, IMP PMID:19043829; ISS
- RXRA: involved in, IDA (has input RBP2) PMID:1651173
- AUTS2: involved in, NAS PMID:22325352
- TGFB3: involved in, IDA PMID:18156205; ISS
- IL10: involved in, IDA (has input VTCN1) PMID:16606666; IMP (has input VTCN1) PMID:17875732
- HMGN5: involved in, NAS PMID:11161810
- FOXA2: involved in, IDA PMID:9931457; ISS
- IL31RA: involved in, NAS PMID:11877449
- CDH1: involved in, IDA PMID:16338932
- TP53BP1: involved in, NAS PMID:9748285
- CTNNB1: involved in, IMP PMID:12949260; IDA PMID:12970740; IDA PMID:18787224; IEA
- NR1I2: involved in, IDA PMID:12578355
- PYHIN1: involved in, IDA PMID:16479015; IDA (has input SERPINB5) PMID:18247378
- SMAD3: involved in, IDA PMID:9111321; IDA PMID:9311995; IDA PMID:9732876
- PHF20: involved in, NAS PMID:24842875
- EDRF1: involved in, IMP PMID:12609092; IBA
- RNF20: involved in, IMP PMID:16713563
- TFAP2B: involved in, IDA PMID:11505339; IMP (has input TNF) PMID:16373396
- PAX8: involved in, IDA PMID:15356023; IDA PMID:15961562; IDA PMID:8413205; IDA PMID:8861958; 3 more
- CHD3: involved in, NAS PMID:19927129
- IFNL1: involved in, IDA PMID:12483210
- NFE2L2: involved in, IMP PMID:32727915
- SMARCD3: involved in, IDA PMID:14701856; IEA
- INO80C: involved in, IMP PMID:27641337
- MLXIPL: involved in, IEA; ISS PMID:11230181
- RREB1 (ras responsive element binding protein 1): involved in, TAS PMID:9305772
- HDAC1: involved in, IDA PMID:16762839; NAS PMID:19927129
- BRCA1: involved in, IMP PMID:12080089; IDA PMID:20160719
- ATMIN: involved in, IDA PMID:22167198; IEA
- PARP9: involved in, IGI with STAT1, DTX3L (happens during cellular response to interferon-beta; happens during cellular response to type II interferon) PMID:26479788
- ZNF318: involved in, ISS; IBA; IEA
- ACVRL1 (activin A receptor like type 1): involved in, IDA PMID:12393874; IEA
- ATXN7L3: involved in, IDA PMID:18206972; NAS PMID:18206972; IBA; IEA
- CTCFL: involved in, IDA PMID:18413740
- ZNF398 (zinc finger protein 398): involved in, NAS PMID:11779858
- PAX3: acts upstream of or within, IDA PMID:11863357
- CITED2: involved in, IDA PMID:15051727; IDA PMID:9434189; ISS; IBA; 1 more
- TP63: involved in, IDA PMID:12446784; IDA PMID:16343436; IMP PMID:25417702; NAS PMID:9774969; 1 more
- RFX6: involved in, IDA PMID:20148032
- NOTCH4: involved in, TAS PMID:11823422; IEA
- CHD4: involved in, NAS PMID:19927129
- UBE2V1: involved in, TAS PMID:9305758
- TP53: involved in, IDA PMID:16322561; IDA PMID:17403783; IMP PMID:20096447; IDA PMID:20378837; 1 more
- THRAP3: involved in, IDA PMID:10198638
- SUPT3H: involved in, NAS PMID:18206972; NAS PMID:9787080
- PRDM10: involved in, IDA PMID:36440963
- EPC1: involved in, TAS PMID:10976108; NAS PMID:27153538
- APOE: involved in, IMP PMID:28111074
- BRPF1: involved in, IDA PMID:18794358
- MYC: involved in, IDA (has input TP53) PMID:10962037; IDA PMID:17558397; IDA PMID:18818310; IDA PMID:8425218
- MYOCD: involved in, IDA (has input ACTG2; has input UniProtKB:P63269; occurs in smooth muscle cell) PMID:19797053; IDA PMID:31513549
- INO80D: involved in, IMP PMID:27641337
- EPC2: involved in, NAS PMID:27153538
- SP1 (Sp1 transcription factor): acts upstream of or within, IDA PMID:14580349 | involved in, IDA PMID:12771217
- WNT1: involved in, IDA PMID:10644691; IMP PMID:19847889; ISS; IEA
- ACTR5: involved in, IMP PMID:27641337
- INO80B: involved in, IMP PMID:27641337
- LEF1 (lymphoid enhancer binding factor 1): involved in, IDA PMID:10644691; IDA PMID:17063141; IMP PMID:19351848; IDA PMID:19620402; 3 more
- FZD2: involved in, IDA PMID:18215320; IDA PMID:18929644
- NFRKB: involved in, IMP PMID:27641337
- PITHD1: involved in, IDA PMID:25134913
- MRGBP: involved in, NAS PMID:27153538
- ATF7IP: involved in, IDA PMID:12665582
- MBTD1: involved in, NAS PMID:27153538
- MAP2K1 (mitogen-activated protein kinase kinase 1): involved in, IMP (has input FOS; part of ERK1 and ERK2 cascade) PMID:24375836
- PPARA: involved in, IDA PMID:12955147; IEA
- NME2: involved in, IMP PMID:19435876; IDA (has input MYC) PMID:8392752
- RBM23: involved in, IDA PMID:15694343
- INO80E: involved in, IMP PMID:27641337; IBA
- KAT2A: involved in, NAS PMID:18206972; IDA PMID:29973595; IDA PMID:31527837
- TRRAP: involved in, NAS PMID:18206972; NAS PMID:27153538
- F2R: involved in, IDA PMID:17848177
- INO80: involved in, IMP PMID:27641337
- CEP290 (centrosomal protein 290): involved in, IDA PMID:16682973
- ACTL6A: involved in, NAS PMID:27153538; IMP PMID:27641337
- PHB1: involved in, IDA PMID:14500729
- NKX2-5: involved in, IDA PMID:11431700; ISS PMID:8900537
- FOS (Fos proto-oncogene, AP-1 transcription factor subunit): involved in, IDA PMID:9732876
- RUVBL1: involved in, NAS PMID:27153538; IMP PMID:27641337
- MAML1: involved in, IDA PMID:32601208
- MCRS1: involved in, NAS PMID:24842875; IMP PMID:27641337
- REST: involved in, IDA PMID:17984088
- MAD2L2: involved in, IMP PMID:17296730
- WT1: involved in, IGI with UniProtKB:P22561 PMID:11912180; IDA PMID:12802290; IDA PMID:14701728; IDA PMID:16467207; 7 more
- ARID1A: involved in, IDA PMID:12200431; IBA
- MSL1: involved in, IDA PMID:22547026; IEA
- ZNF423: involved in, IDA PMID:10660046
- LYL1: involved in, IDA PMID:18160048
- BRCA2: involved in, IDA PMID:9126734
- TAF5L: involved in, NAS PMID:18206972
- SMAD5: involved in, NAS PMID:10708949
- STAT3 (signal transducer and activator of transcription 3): involved in, IDA (has input SOCS3) PMID:19390056; ISS; IEA
- NUP62: involved in, IDA PMID:10373430
- MITF: involved in, NAS PMID:10578055; IDA PMID:9647758
- ID2: involved in, ISS (has input UniProtKB:P35428); IEA
- APBB1: involved in, IDA PMID:19343227
- RNF187 (ring finger protein 187): involved in, IMP PMID:20852630
- MED16: involved in, IDA PMID:10198638
- KLF1: involved in, IDA PMID:15084587; IDA PMID:20676099; IDA PMID:21055716; IEA
- BMP4: involved in, IDA PMID:17600318; IEA
- IRF4: involved in, IDA PMID:12374808; IEA
- RBBP7: involved in, NAS PMID:19927129
- WDR5: involved in, NAS PMID:24842875
- SMARCA1: involved in, IMP PMID:14609955
- CD86: involved in, NAS PMID:9915850
- PRDM11 (PR/SET domain 11): involved in, IMP PMID:25499759
- BRD8 (bromodomain containing 8): involved in, NAS PMID:27153538
- ZNF711: involved in, IMP PMID:20346720
- OGT (O-linked N-acetylglucosamine (GlcNAc) transferase): involved in, NAS PMID:24842875
- TAF7: involved in, NAS PMID:18206972
- SOX2: involved in, IDA PMID:18407919; IDA (has input ADAM10; occurs in neuron) PMID:29253717
- BCL3: involved in, IDA PMID:16384933; IEA
- FOXP3: involved in, IDA PMID:15466453; IMP PMID:21458306; IMP PMID:23169781; ISS
- TP53INP2: involved in, IDA PMID:22470510; IBA
- WNT7A: involved in, IDA (part of wound healing, spreading of epidermal cells; occurs in corneal epithelial cell; positively regulates positive regulation of epithelial cell proliferation involved in wound healing; occurs in corneal epithelial cell) PMID:15802269; IEA
- LRP6: involved in, IMP PMID:18215320
- E2F1: involved in, IMP (has input GRAMD4) PMID:15565177; IDA (has input CCNE1) PMID:21454377; IDA PMID:22476863
- AIRE: involved in, IDA PMID:18292755; IMP PMID:26084028
- FOXH1: involved in, IDA PMID:9389648; IDA PMID:9702198; IEA
- PAX2: involved in, IMP PMID:11940591; IDA PMID:16368682; IDA PMID:17357786; IDA PMID:19048125; 2 more
- HNF1A: involved in, IDA PMID:11980910; IDA PMID:12453420; IDA PMID:12530534; IDA PMID:1989880; 1 more
- HINFP: involved in, IDA PMID:14585971; IDA PMID:17163457; IDA PMID:17974976; IEA
- FANK1: involved in, IMP PMID:27060496
- TBX1: involved in, IDA PMID:17273972; IEA; ISS
- MED13: involved in, IDA PMID:10198638
- KCNH2 (potassium voltage-gated channel subfamily H member 2): involved in, IMP (has input NR4A1) PMID:31146003
- GATA3: involved in, IMP PMID:19674970; IDA PMID:19723756; IDA PMID:19805038; IMP PMID:20368097; 2 more
- RNF10: involved in, IDA PMID:16335786; IEA
- YAF2: involved in, IDA PMID:11593398; NAS PMID:22325352; IEA
- RNF2: involved in, NAS PMID:22325352
- KLF4: involved in, IDA (occurs in endothelial cell of umbilical vein; has input VEGFA) PMID:27431648; NAS PMID:9422764; ISS; IEA
- NFATC2: acts upstream of or within, IDA PMID:15790681
- PPARD: involved in, IDA PMID:12955147
- TRIP4: involved in, IMP PMID:25219498; IBA
- USP16 (ubiquitin specific peptidase 16): involved in, IMP PMID:17914355; IBA; IEA
- GPATCH3: involved in, IDA PMID:28397860; IBA
- HNF1B: involved in, IDA PMID:15509593; IDA PMID:16297991; IDA PMID:21281489; IEA
- KDM8: involved in, IMP PMID:20457893
- BLM: involved in, IDA PMID:11781842
- PDGFB (platelet derived growth factor subunit B): involved in, IDA (has input HAS1; has input HAS2; has input HAS3; has input HYAL1; has input HYAL2) PMID:17324121
- DEAF1 (DEAF1 transcription factor): involved in, IDA PMID:24726472
- DVL3: involved in, IDA PMID:10644691; IDA PMID:17593335
- COL1A1 (collagen type I alpha 1 chain): involved in, IDA PMID:20018240
- CREBBP: involved in, IDA PMID:11742995; ISS
- NPAS2: involved in, IDA PMID:11441146; IMP PMID:18819933
- TAF15: involved in, TAS PMID:19124016
- AFAP1L2: involved in, IDA PMID:17412687; IBA
- RUNX1: involved in, IDA PMID:10207087; IDA PMID:11742995; IDA PMID:14970218; IDA PMID:9199349
- GLI1: involved in, IDA PMID:11238441; IDA PMID:12165851; IDA PMID:17035233; IDA PMID:19706761
- GDF2 (growth differentiation factor 2): involved in, IDA PMID:17068149; IEA
- IL1B: involved in, IDA (has input HAS2) PMID:15100360
- JUN: involved in, IDA PMID:22083952; IDA PMID:2833704; IDA PMID:9732876
- ZBTB16: involved in, IDA PMID:21547890
- SPP1: involved in, IDA PMID:26482249
- CREB3: involved in, IDA PMID:9271389
- SNAI1: involved in, IMP PMID:20018240; IEA
- QRICH1: involved in, IMP PMID:33384352
- HIVEP3: acts upstream of or within, IDA PMID:15790681
- SGF29: involved in, NAS PMID:18206972
- ASPH (aspartate beta-hydroxylase): involved in, IMP PMID:22586105
- TASP1: involved in, IMP PMID:14636557
- TFAP2A: involved in, IDA PMID:12586840; ISS
- CDKN2A: involved in, IDA PMID:17569660
- GATAD2A: involved in, NAS PMID:19927129
- VPS72: involved in, NAS PMID:27153538
- MCIDAS: involved in, IDA PMID:35087169
- FOXK2: involved in, IDA PMID:22083952; IEA
- NDP: involved in, IDA PMID:17955262; IBA
- TGFB1I1: involved in, IDA PMID:10075738
- KAT2B: involved in, NAS PMID:18206972
- MYRF: involved in, ISS; IBA
- HDAC2: involved in, NAS PMID:19927129
- CD80: involved in, NAS PMID:9915850
- RBBP4: involved in, NAS PMID:19927129
- CAMKK2: involved in, TAS PMID:11395482
- RNF14: involved in, IDA PMID:19345326
- KARS1: involved in, IGI with UniProtKB:Q5XIM7 PMID:19524539; IEA
- ILK: involved in, IMP PMID:20018240
- NSD1: involved in, IDA PMID:11509567
- GLI2: involved in, IDA PMID:12165851; IDA PMID:15175043
- MTA3: involved in, NAS PMID:19927129
- NFKB1: involved in, IDA PMID:17426251; IMP PMID:20018240; NAS PMID:8096091
- RBPJ: involved in, IDA PMID:32601208
- CHD8 (chromodomain helicase DNA binding protein 8): involved in, IDA PMID:17938208; IEA
- ACTR8: involved in, IMP PMID:27641337
- NFATC1: acts upstream of or within, IDA PMID:14749367 | involved in, IDA PMID:14979875
- IL4: involved in, IDA PMID:18579517; IDA PMID:19346497; IDA PMID:20554961; IBA
- NR5A2: involved in, IDA PMID:15143342
- FOXE1 (forkhead box E1): involved in, IDA PMID:9697705
- FOXK1: involved in, IDA PMID:29861159; IDA PMID:30700909; IEA
- TESC: involved in, IMP PMID:17717601
- FZD1: involved in, IDA PMID:18929644
- FOXF1: involved in, IDA PMID:8626802; IDA PMID:9769171
- TADA1: involved in, NAS PMID:18206972
- MED24 (mediator complex subunit 24): involved in, IDA PMID:10198638
- ELF1: involved in, NAS PMID:1527846; IDA PMID:19674970; IEA
- SALL1: involved in, IDA PMID:15158448
- USP22: involved in, NAS PMID:18206972; IMP PMID:18206973
- FOXJ2: involved in, IDA PMID:10777590; IDA PMID:10966786
- FOXO1 (forkhead box O1): involved in, IDA PMID:10871843; IDA PMID:12228231; IDA PMID:7862145
- CSNK2A1 (casein kinase 2 alpha 1): involved in, NAS PMID:22325352
- LBH: involved in, IDA PMID:17390236; IBA
- TP73: acts upstream of or within, IDA PMID:15678106 | involved in, IDA PMID:16343436; IMP PMID:25417702; IEA
- MRPL12: involved in, IDA PMID:17337445
- NOTCH1: involved in, IDA PMID:32601208; ISS; IEA
- RUVBL2: involved in, NAS PMID:27153538; IMP PMID:27641337
- TFEB (transcription factor EB): involved in, IDA PMID:21617040; IDA PMID:22343943; IDA PMID:22576015; IDA PMID:22692423; 3 more
- MED30: involved in, IDA PMID:10198638; IBA
- ELF4: involved in, IDA PMID:14625302; IDA PMID:8895518; IDA PMID:9524226; IEA
- BMAL1: involved in, IDA PMID:11441146; IDA PMID:12738229; IMP PMID:21628546; IDA PMID:23229515; 1 more
- MAP2K3: involved in, IDA PMID:11980910
- SF3B3: involved in, NAS PMID:18206972
- ANKRD49: involved in, IDA PMID:11162141; IDA PMID:16131492; IBA
- GATA6: involved in, IMP PMID:22750565; IMP PMID:22824924; IMP PMID:27756709; IEA
- EPO: involved in, IDA PMID:9722506
- TAF12: involved in, NAS PMID:18206972
- CRLF3 (cytokine receptor like factor 3): involved in, IDA PMID:19427400
- ZNF281: involved in, IDA PMID:10405178
- KANSL1: involved in, NAS PMID:24842875
- NFE2: involved in, TAS PMID:9305852
- ETS1: involved in, IDA PMID:10698492; IMP (has input NR4A1) PMID:31146003
- TADA2B: involved in, NAS PMID:18206972
- BMP2: involved in, IDA PMID:16049014; IDA PMID:16243309
- MYBL1: involved in, NAS PMID:8058310
- SOX4: involved in, IDA PMID:16631117; IDA PMID:19147588; IMP PMID:19234109; IEA
- SPIN1: involved in, IDA PMID:29061846
- PSEN1: involved in, IMP PMID:23794287
- DDIT3: involved in, IDA PMID:15322075; IDA PMID:15775988; IEA
- PHF8: involved in, IMP PMID:20346720; IDA PMID:20622853; IMP PMID:20622854; IEA
- MORF4L1: involved in, NAS PMID:27153538
- SFRP1 (secreted frizzled related protein 1): involved in, IDA PMID:10660608; IDA PMID:15886250; IDA PMID:19569235; IMP PMID:19723665
- WNT5A: involved in, IMP PMID:19847889; IEA
- MED14 (mediator complex subunit 14): involved in, IDA PMID:10198638
- KMT2E (lysine methyltransferase 2E (inactive)): involved in, IMP (has input E2F1; has input CDK1; has input CDC6; has input CCNA2) PMID:23629655
- MAP2K2: involved in, IMP (has input FOS; part of ERK1 and ERK2 cascade) PMID:24375836
- POU3F3: involved in, IDA PMID:31303265; ISS; IEA
- BMP10: involved in, IDA PMID:16049014; IDA PMID:17068149
- KLF2: involved in, IDA PMID:21063504; IEA
- FLI1: involved in, IDA PMID:26316623; IMP (has input NR4A1) PMID:31146003
- CEBPB: acts upstream of or within, IDA PMID:27812542; IMP PMID:27812542
- KANSL2: involved in, NAS PMID:24842875
- ELK1: acts upstream of or within, IDA PMID:15790681 | involved in, IDA PMID:17296730; IMP (has input NR4A1) PMID:31146003; IEA
- NSD3: involved in, IMP (has input PIM2; has input CCND1; has input DCPS) PMID:21555454
- TCF3: involved in, IDA PMID:11509675; IDA PMID:2105528; IEA
- TAF2: involved in, NAS PMID:18206972
- TBL1X: involved in, IDA PMID:18193033
- PPM1A: involved in, IDA PMID:10644691
- BRD4: involved in, IMP (has input PIM2; has input CCND1; has input DCPS) PMID:21555454
- MAZ: involved in, IDA (has input PDPN) PMID:25487955; IEA
- FAM170A: involved in, IDA PMID:20162441; ISS; IEA
- TAF1L: involved in, IDA PMID:12217962
- PRKAA1: involved in, ISS (part of positive regulation of adipose tissue development); IEA
- FZD4: involved in, IDA PMID:17955262
- RORA: involved in, IDA PMID:7926749; IEA
- FOXC1: acts upstream of or within, IDA PMID:11237714 | involved in, IDA PMID:15277473; NAS PMID:8499623
- KANSL3: involved in, NAS PMID:24842875
- ENY2: involved in, IDA PMID:18206972; NAS PMID:18206972; IEA
- VHL: involved in, IMP (has input TMEM115) PMID:17973242
- NR1H3: involved in, IMP PMID:19628791; IDA PMID:25661920; IEA
- NIF3L1: involved in, IDA PMID:15163635
- TGFBR1: involved in, IDA PMID:9311995; IDA PMID:9389648; ISS
- CALCOCO1: involved in, IMP PMID:16344550
- FOXM1: involved in, IDA PMID:10523841; IMP PMID:17101782; IMP PMID:20531406; IDA PMID:9032290
- EGR1: involved in, IDA PMID:12560508; IEA
- CSNK2A2: involved in, NAS PMID:22325352
- NPM1: involved in, IDA PMID:22528486
- SEC14L2: involved in, NAS PMID:11444841
- SHC1: involved in, IMP PMID:20624904
- HMGA1: involved in, IMP PMID:10428834
- STAT1: involved in, IDA PMID:10973496; IGI with PARP9, DTX3L (happens during cellular response to interferon-beta; happens during cellular response to type II interferon) PMID:26479788; IMP (happens during cellular response to interferon-beta) PMID:26479788
- TBL1XR1: involved in, IDA PMID:18193033
- IGF1: involved in, IMP (has input ENSEMBL:ENSSSCG00000026109) PMID:15059951; IDA PMID:19654000; IDA PMID:9722506
- PBX4: involved in, IC PMID:11335119
- ATXN7: involved in, NAS PMID:18206972
- SMAD2: involved in, IMP PMID:14555988; IDA PMID:9311995; IDA PMID:9389648; IDA PMID:9732876; 1 more

GO term: positive regulation of DNA-templated transcription
Any process that activates or increases the frequency, rate or extent of cellular DNA-templated transcription.
Identifier: GO:0045893
Synonyms: positive regulation of cellular transcription, DNA-dependent; positive regulation of transcription, DNA-dependent; positive regulation of transcription, DNA-templated; up regulation of transcription, DNA-dependent; up-regulation of transcription, DNA-dependent; upregulation of transcription, DNA-dependent
Parent terms: is a regulation of DNA-templated transcription; is a positive regulation of RNA biosynthetic process
Regulates: positively regulates DNA-templated transcription
Child terms with annotated genes: positive regulation of DNA-templated transcription, elongation (62); positive regulation of transcription by RNA polymerase I (36); positive regulation of transcription by RNA polymerase II (1161); positive regulation of transcription by RNA polymerase III (20); carbon catabolite activation of transcription (2); positive regulation of termination of DNA-templated transcription (5); positive regulation of piRNA transcription (1); positive regulation of miRNA transcription (56); positive regulation of mitochondrial transcription (2); positive regulation of DNA-templated transcription initiation (70)
